Organism: Drosophila melanogaster
Source: Gene Ontology annotations
Aspect: biological process
Evidence codes: IBA biological aspect of ancestor; IEA electronic annotation; IMP mutant phenotype; TAS traceable author statement

Genes annotated directly (12):
- dia (diaphanous): involved in, IMP PMID:15004238
- scra (scraps): involved in, IMP PMID:15930114; IBA
- CG30183 (uncharacterized protein): involved in, IBA
- polo (polo): involved in, IMP PMID:9813088
- chic (chickadee): involved in, TAS PMID:12386932
- pbl (pebble): involved in, IMP PMID:15004238
- sau (sauron): involved in, IMP PMID:15004238; IMP PMID:24786584
- Det (Deterin): involved in, IMP PMID:15004238
- Rho1 (Rho1): involved in, IEA
- sti (sticky): involved in, IMP PMID:15240570
- bond (james bond): involved in, IMP PMID:15004238
- tsr (twinstar): involved in, TAS PMID:12386932

Further genes annotated to more specific terms (1):
- shi (shibire)

GO term: actomyosin contractile ring assembly
The process of assembly of a ring composed of actin, myosin, and associated proteins that will function in cytokinesis.
Identifier: GO:0000915
Synonyms: contractile ring assembly; cytokinesis, actomyosin contractile ring assembly
Parent terms: is a assembly of actomyosin apparatus involved in cytokinesis; is a actomyosin contractile ring organization
Child terms with annotated genes: mitotic actomyosin contractile ring assembly (3)
